Organism: Mus musculus
Source: miEAA, NPInter precursor

microRNAs (1):
mmu-mir-34a

microRNA set: NONMMUG028935
